positive regulation of termination of RNA polymerase II transcription, poly(A)-coupled
Sus scrofa, Gene Ontology annotations

Any process that activates or increases the frequency, rate or extent of termination of RNA polymerase II transcription, poly(A)-coupled.

Identifier: GO:2000806
Parent terms: is a positive regulation of termination of RNA polymerase II transcription; is a regulation of termination of RNA polymerase II transcription, poly(A)-coupled
Regulates: positively regulates termination of RNA polymerase II transcription, poly(A)-coupled
Aspect: biological process
Evidence codes: IBA biological aspect of ancestor; IEA electronic annotation; ISS sequence or structural similarity

Genes annotated directly (3):
- PPP1R10 (protein phosphatase 1 regulatory subunit 10): involved in, ISS; IEA
- PRR3 (proline rich 3): involved in, IBA
- SETX (senataxin): involved in, IEA
